Transcription factor: Lhx6 (LIM homeobox protein 6)
Species: Mus musculus
Database: UniBind robust binding sites
Method: ChIP-seq peaks with a well-placed motif match, within 1000 bases of a transcription start site; from most of the collection's experiments

Genes with a site, most supported first (1590):
Gm34304, Mpnd, Lypd6, Dnaaf9, Lingo2, ENSMUSG00000086087, Pcmtd1, ENSMUSG00000097797, Snord87, Snhg6, Prex2, Eya1, Terf1, Gm38249, Gm10222, Gm28439, Gm28437, Gm28438, Lmbrd1, Imp4, Vma22, Actr1b, Pou3f3, ENSMUSG00000060424, Gm20646,
Uxs1, Col3a1, ENSMUSG00000105211, Wdr75, Myo1b, Satb2, Wdr12, Nrp2, Rpe, Gm15826, ENSMUSG00000094655, Xrcc5, Dnpep, ENSMUSG00000100553, Gm38265, Gm29187, Trip12, Fbxo36, Itm2c, Psmd1, Efhd1, Sag, Sh3bp4, Scly, Asb1,
Zcchc2, Gm7160, Dsel, Zranb3, R3hdm1, Pfkfb2, Gm29427, Nucks1, Ppp1r15b, Gm26616, Tmem183a, Kdm5b, Elf3, Camsap2, Zfp281, Platr23, ENSMUSG00000102134, Glul, Teddm2, Mir8114, Ier5, Stx6, Lhx4, Cenpl, Dars2,
Pigc, Gm38304, Gm37644, Mpc2, Dcaf6, Creg1, Pou2f1, Rxrg, Ddr2, Ppox, Dusp23, Gm36992, Cox20, ENSMUSG00000086350, Psen2, Hlx, Iars2, Gm37785, Gm37272, Gm37929, Esrrg, Smyd2, Angel2, Ppp2r5a, G0s2,
Nup43, ENSMUSG00000053980, Gm47710, Heca, Pex7, Pde7b, Gm47843, ENSMUSG00000046463, Marcks, Slc16a10, Cdk19, Zbtb24, Cep57l1, Sesn1, Gm29245, Bend3, Cd24a, Gm48066, D030045P18Rik, Ascc3, Nus1, Asf1a, Mcm9, Tbc1d32, Tmem26,
Lss, Wdr18, Midn, Cirbp, Pcsk4, Reep6, Mbd3, Mob3a, Izumo4, Sf3a2, Plekhj1, Oaz1, Gng7, Zbtb7a, Cactin, Hmg20b, Tle6, BC025920, AU041133, Nfyb, Abtb3, Snrpf, 4933408J17Rik, Eea1, Lum,
Gm34574, Ccdc59, Mettl25, Ptprb, Gm50454, Tspan31, A730063M14Rik, Agap2, Os9, Atp5f1b, ENSMUSG00000111947, Stat2, Pan2, Cs, Ormdl2, Sarnp, Morc2a, Tug1, Sec61g, Wdpcp, Mdh1, Usp34, ENSMUSG00000032985, Sptbn1, Bod1,
Nsg2, ENSMUSG00000064577, Rack1, Gm25296, Cnot6, Mrnip, Sqstm1, Rmnd5b, Trappc2b, Uqcrq, G3bp1, Or2ab1, Gm12258, Zfp39, ENSMUSG00000086063, Trim17, H2ac25, H2bc26, ENSMUSG00000106175, Zfp867, Rai1, Mir6921, Gid4, Atpaf2, Dhrs7b,
Tmem11, Natd1, Map2k3, Map2k3os, Mapk7, Elac2, Borcs6, ENSMUSG00000072809, Snord118, Gm12306, Per1, Aloxe3, Fxr2, Gm12309, Polr2a, Nlgn2, Tmem256, Plscr3, Slc16a13, Mink1, Pfn1, Spag7, Camta2, Derl2, Mis12,
Tax1bp3, Emc6, Mettl16, Mir22hg, Prpf8, Slc43a2, Gm16075, Rpl23a, ENSMUSG00000065676, Supt6, Sdf2, Pigs, Crlf3, Taf15, Bcas3, Tbx2, 2610027K06Rik, Tbx4, Brip1, Brip1os, Trim37, Gm11491, Tmem100, Utp18, Mbtd1,
Kat7, Gm11520, ENSMUSG00000085578, 4833417C18Rik, Nfe2l1, Prr15l, Sp2, Kpnb1, Psmb3, Snora21, Rpl23, Erbb2, Psmd3, ENSMUSG00000085955, Cdc6, Top2a, Igfbp4, Rab5c, Stat3, Gm11627, Fzd2, Hexim2, Arf2, Cdc27, Myl4,
Map3k3, Axin2, Rgs9, Prkar1a, Sox9, ENSMUSG00000085844, Nt5c, Tmem94, Caskin2, H3f3b, Wbp2, Ubald2, Jmjd6, Mettl23, Tnrc6c, Tmc6, Cbx8, ENSMUSG00000043993, Bahcc1, ENSMUSG00000085501, Alyref, Anapc11, Narf, Qtgal, Asxl2,
1110002L01Rik, Laptm4a, Mycn, Lratd1, Gm48227, Gm49326, Ywhaq, Gm4419, Klf11, ENSMUSG00000094002, Pxdn, Tspan13, Crppa, ENSMUSG00000091007, Arl4a, Arl4aos, Nova1, Scfd1, Gm47552, Ppp2r3c, Prorp, Sec23a, Mgat2, Rpl36al, 9330151L19Rik,
Gm49383, Arid4a, 3110056K07Rik, ENSMUSG00000113278, Hif1a, Ppp2r5e, Mthfd1, Gm47525, Plekhg3, Mir5135, Gm35189, Fut8, ENSMUSG00000112150, Pals1, Rdh11, Rad51b, Zfyve26, Eif2b2, Acyp1, Ift43, Snw1, Gm37980, Gm47686, Sel1l, Gm47196,
Gm19951, Rps6ka5, Lgmn, Mir1936, Otub2, Ddx24, Glrx5, ENSMUSG00000113722, ENSMUSG00000091762, Gm17031, Ccdc85c, ENSMUSG00000112940, Rcor1, Cdca4, Tasor2, ENSMUSG00000053499, Klf6, Adarb2, Tbce, Gm48621, Zscan12, Nkapl, H1f5, H2bc11, H2ac11,
ENSMUSG00000105433, H4c8, Gm11335, H3c6, H2bc8, H2ac8, ENSMUSG00000104771, H3c4, ENSMUSG00000105924, H1f2, H3c2, ENSMUSG00000106203, Ripor2, Gmnn, BC005537, Sox4, Gm48763, Nrn1, Txndc5, Gm47352, Gm26688, Gm37698, Gm5083, Fam8a1, ENSMUSG00000097375,
Gm37238, Bicd2, Omd, Lman2, Ddx41, ENSMUSG00000114633, Caml, Hnrnpa0, Hnrnpk, Rmi1, Isca1, ENSMUSG00000089875, Gm48397, ENSMUSG00000076246, Zfp935, Slc35d2, Cdc14b, Gm28557, ENSMUSG00000112964, Zfp825, Gm49763, Gm47467, Cast, Arsk, Skic3,
Nr2f1, Arrdc3, ENSMUSG00000089827, Gm17750, ENSMUSG00000095933, Gm24032, Ppwd1, Cenpk, Il6st, Gm34586, Nnt, ENSMUSG00000116207, Nid2, Rtraf, Sec24c, Kat6b, Rps24, Slmap, Il17rd, Ccdc66, Gm35217, Uqcc5, Nisch, Tspan14, Txndc16,
Gpr137c, Cgrrf1, ENSMUSG00000061510, Osgep, Apex1, Mettl17, Hnrnpc, Mmp14, Haus4, Pabpn1, Ngdn, Dhrs4, Dcaf11, ENSMUSG00000053588, Zmym5, Gucy1b2, Fdft1, Pinx1, Trim35, 1700001G11Rik, Bnip3l, Kctd9, Cdca2, Slc39a14, Htr2a,
ENSMUSG00000115002, Vwa8, Tdrd3, Mir5130, Kctd12, Fbxl3, Mir17hg, 1700044C05Rik, Dnajc3, Mbnl2, Dock9, Itgbl1, Nadk2, Cdh10, ENSMUSG00000084873, ENSMUSG00000094031, Zfp622, Gm49296, Ywhaz, Klf10, Gm49077, Atp6v1c1, Lrp12, Gm49438, Mtbp,
Mrpl13, Tbc1d31, Tmem65, ENSMUSG00000116498, Scrt1, Ppp1r16a, Lgals1, Ankrd54, Eif3l, Gtpbp1, Sun2, Gm16576, Rbx1, L3mbtl2, Aco2, Phf5a, Xrcc6, Desi1, Smdt1, Fbln1, Selenoo, Alg10, Mir7648, Gm17546, Slc38a2,
Gm38144, Tuba1b, ENSMUSG00000116223, Tuba1a, Gm49450, Mcrs1, 1700120C14Rik, Fmnl3, Racgap1, Asic1, Slc11a2, Gm5475, Slc4a8, Rarg, Pcbp2, ENSMUSG00000099099, Cbx5, Hnrnpa1, Zfp597, Rogdi, Nagpa, Abat, Usp7, Hapstr1, Clec16a,
Cep20, Prkdc, Mcm4, Ypel1, Snap29, Pi4ka, Crkl, Zdhhc8, Dgcr8, Cdc45, Ufd1, Etv5, St6gal1, BC106179, AU015336, Gmnc, ENSMUSG00000087605, Xxylt1, Gm536, Fam162a, Mix23, Rabl3, Gtf2e1, Gsk3b, 4932412D23Rik,
Plcxd2, Cip2a, Dzip3, Zpld1, Tmem45a, Gm15839, Dcbld2, ENSMUSG00000086827, Crybg3, Gm49633, Mir99ahg, Gm23655, Son, Gart, Rcan1, 1600002D24Rik, ENSMUSG00000023809, Sft2d1, 4930506C21Rik, Gm49987, Mrpl18, Tcp1, Acat2, Wtap, Gm6712,
Gm50433, Srrm2, Pdpk1, Pgp, Jpt2, Rab40c, Crebrf, Kifc5b, Mtch1, Gm26885, Pknox1, ENSMUSG00000093323, Gm50455, Zfp799, Zfp763, Zfp81, Rab11b, ENSMUSG00000090952, Kifc1, Tsbp1, ENSMUSG00000082103, Pbx2, Rnf5, Hspa1b, Bag6,
Tubb5, Mdc1, H2-M3, Cdc5l, B230354K17Rik, Lrrc73, Ccnd3, Nfya, Oard1, Hdgfl2, Plin3, Uhrf1, Kdm4b, Gpr108, Gm49856, Ppp4r1, Ptprm, Gm20703, Myl12a, Gm49909, Ypel5, Yipf4, Gm50021, Crim1, ENSMUSG00000117648,
Pkdcc, Plekhh2, Ppm1b, 1110020A21Rik, Six2, Calm2, Msh2, ENSMUSG00000117351, Gm1976, Crem, Gm6225, Cul2, Zfp438, Gm18763, Osbpl1a, Gm49970, ENSMUSG00000117536, Zfp521, Taf4b, Garem1, Nol4, ENSMUSG00000114088, Fhod3, ENSMUSG00000054745, Tpgs2,
Map3k2, Stard4, Nrep, Gm10549, Brd8, Kif20a, Cdc23, Lrrtm2, Tmco6, Ndufa2, Ik, Gm10544, Taf7, Pcdhgc3, Spry4, ENSMUSG00000118257, Arhgap26, Nr3c1, Lars1, Tcerg1, Mcc, A930012L18Rik, Kcnn2, ENSMUSG00000118074, Gm37828,
Rps14, Hmgxb3, Slc26a2, Piezo2, Gm50352, Gm9926, Cep192, 4930549G23Rik, Mir6356, Tcf4, Katnal2, A330094K24Rik, ENSMUSG00000118200, Cyb5a, Gm50384, Gm45871, Mrpl21, Ighmbp2, Ppp6r3, Chka, ENSMUSG00000082848, Cdk2ap2, Aip, ENSMUSG00000097233, Rbm4,
Actn3, Zdhhc24, Sf3b2, Gm50203, Gm16538, ENSMUSG00000043488, Neat1, Tigd3, Dpf2, Gm42067, Syvn1, Cdca5, Zfpl1, Fkbp2, Dnajc4, Gm25855, Gm24453, Gm24452, Gm23246, Gm22744, Gm25894, Gm22680, ENSMUSG00000108414, Stx5a, Tex54,
Polr2g, Hnrnpul2, Ttc9c, Bscl2, Tut1, Vps37c, Osbp, Zfp91, Lpxn, Gm44505, Tle4, Cemip2, Pgm5, Kank1, Pum3, Prkg1, Kif20b, Tnks2, Hhex, Gm38345, Cep55, ENSMUSG00000069554, Aldh18a1, Gm27042, Blnk,
Avpi1, Slc25a28, BC037704, Lzts2, ENSMUSG00000117848, Kazald1, Gm29594, Gbf1, Cnnm2, Sh3pxd2a, Fhip2a, B230217O12Rik, Gm50285, Emx2, Emx2os, Nanos1, Cdnf, Msantd7, Hspa14, Gm13175, ENSMUSG00000086018, Prpf18, Mcm10, Nudt5, Cdc123,
Upf2, Mllt10, Ptf1a, Gad2, Acbd5, Dph7, Setx, Urm1, Set, Sh3glb2, Dolpp1, Cstad, Mir3154, Mir199b, Ak1, Lhx6, Pdcl, Gm27197, ENSMUSG00000085201, Epc2, Arl6ip6, Prpf40a, Nr4a2, Tbr1, Fign,
ENSMUSG00000081257, Cers6, Dlx1as, Dlx2, 6430710C18Rik, Sp9, Gm13703, Atf2, Evx2, Hoxd11, Frzb, Itgav, Med19, Tmx2, Gm28635, Zdhhc5, Timm10, Fnbp4, Arfgap2, Arhgap1, Zfp408, Mapk8ip1, Cry2, Lrrc4c, Cat,
Cstf3, BB218582, Fmn1, ENSMUSG00000085448, Meis2, Ivd, Bahd1, Ccdc32, Rpusd2, Knl1, Oip5os1, Nusap1, Oip5, Ppip5k1, Frmd5, Myef2, Fbn1, ENSMUSG00000053615, Stard7, ENSMUSG00000103957, Anapc1, Polr1b, Slc20a1, Gm56350, Tmem230,
Mkks, Slx4ip, Gm56450, ENSMUSG00000074763, Naa20, Ralgapa2, Zfp120, Zfp1001, 3300002I08Rik, Mcts2, Tpx2, Raly, Gdf5, Rbm39, Phf20, Srsf6, Oser1, ENSMUSG00000099632, Pkig, Ube2c, ENSMUSG00000086453, Pfdn4, Gm16796, Vapb, Gnasas1,
ENSMUSG00000098342, ENSMUSG00000098535, Gnas, Gm20721, Prelid3b, Osbpl2, Adrm1, Gmeb2, Rtel1, Zfhx4, Pex2, Zbtb10, Mtfr1, Prkci, Gm37834, Actl6a, Mccc1, Mccc1os, Acad9, Zfp267, Anxa5, 1810062G17Rik, Mir7009, Gm5148, ENSMUSG00000106441,
Jade1, D3Ertd751e, Sclt1, Pcdh18, ENSMUSG00000106270, Supt20, Mab21l1, Selenot, Mbnl1, Ssr3, ENSMUSG00000048916, Shox2, Serpini1, Pdcd10, Tmem144, Gucy1b1, Map9, Rbm46, Sfrp2, Sh3d19, Lrba, Mab21l2, Khdc4, Gm43714, Efna3,
Cks1b, Shc1, Creb3l4, Gatad2b, ENSMUSG00000105350, Tdrkh, ENSMUSG00000097515, Gm42463, Pip5k1a, Gabpb2, Gm16740, Ensa, Rprd2, H3c15, H3c13, Txnip, Lix1l, Acp6, Gm22341, Ttf2, Gm42679, Nras, ENSMUSG00000054379, Lamtor5, Rbm15,
Gm12524, Sort1, Gm12523, Tmem167b, Wdr47, Col11a1, Gm43109, Agl, ENSMUSG00000057359, Mir760, ENSMUSG00000105057, Snora24, ENSMUSG00000104960, Pitx2, Gm43522, Gm43524, Gm36520, Gm42449, Cyp2u1, ENSMUSG00000097761, Ppa2, Gm43254, Adh5, Gtf2b, ENSMUSG00000048652,
Adgrl2, Gm43573, Cryz, Tyw3, Negr1, ENSMUSG00000085084, Depdc1a, Wls, Fam110b, Fsbp, Tmem67, Rbm12b2, Pip4p2, Osgin2, ENSMUSG00000086071, Akirin2, Dnajb5, Vcp, Atosb, ENSMUSG00000096974, Ccdc107, Rmrp, Clta, Pakap, Svep1,
Ecpas, Inip, Slc31a2, Akna, Gm11228, Gm25769, Frem1, Gm11414, ENSMUSG00000086413, Adamtsl1, Mllt3, Gm12631, Junos, Hook1, 9530080O11Rik, Cyp2j13, Cyp2j9, ENSMUSG00000048747, Gm54246, Gm12746, Gm12811, Dmrta2, ENSMUSG00000085256, Tesk2, Rnf220,
ENSMUSG00000087228, Kdm4a, Svbp, Nfyc, Mtf1, Mnmip1, Clspn, Tmem200b, Gm12992, ENSMUSG00000077323, Gm28872, Eya3, Rpa2, Ahdc1, Tmem50a, Rsrp1, Hnrnpr, ENSMUSG00000101493, Pdpn, Dhrs3, Miip, Fv1, Mtor, Srm, Pgd,
Park7, Camta1, Pank4, Cyp51, Fzd1, ENSMUSG00000105864, Cacna2d1, Abcb8, Gbx1, Rheb, En2, Eif2b4, Snx17, Fam53a, ENSMUSG00000097271, Slbp, ENSMUSG00000106834, Tmem129, Tacc3, Tada2b, Cfap184, Mrfap1, Cc2d2a, ENSMUSG00000029089, Sel1l3,
Klf3, N4bp2, ENSMUSG00000106978, ENSMUSG00000106768, Clock, Gm7467, ENSMUSG00000072852, Ambn, Rufy3, G3bp2, Ccng2, Gm11111, Vamp9, Arhgap24, Klhl8, Lrrc8d, Tgfbr3, Ccdc18, Tmed5, Gm35315, Mn1, Tmem119, Ung, Pop5, Dynll1,
ENSMUSG00000086368, ENSMUSG00000107353, Prkab1, Taok3, Mapkapk5, Adam1a, Gm42878, Rhof, AI480526, Mphosph9, Mtrfr, Kmt5a, Tctn2, Mrps17, Kctd7, Tbl2, Hip1, Polr2j, Prkrip1, Ap1s1, Ephb4, Mospd3, ENSMUSG00000105408, ENSMUSG00000029720, Fbxo24,
Lrch4, Agfg2, Spacdr, Ap4m1, Mcm7, Zfp157, Zfp68, Gm42815, A430033K04Rik, Get4, Ints1, Lfng, Gm43703, Tnrc18, Actb, Rnf216, Usp42, Ccz1, ENSMUSG00000093856, Tecpr1, Gm43267, Lnx2, Polr1d, Slc7a1, Gm42791,
5930430L01Rik, Gm37883, Gm26556, Pdk4, Gm20619, Dlx5, Rpa3, Umad1, Gm45062, Glcci1, Foxp2, Tfec, Ing3, Ptprz1, Cep41, Trim24, Fmc1, Luc7l2, Kdm7a, Gm49041, Mkrn1, Gm10244, Tcaf1, Pdia4, Tmem176b,
Osbpl3, Hibadh, Creb5, Ppm1k, Nap1l5, Snca, Serbp1, Eif2ak3, Rmnd5a, Immt, Gm44771, Polr1a, Ptcd3, Mat2a, Particl, Hk2, Pcgf1, Paip2b, Gm10445, Smyd5, Snrpg, A430078I02Rik, Mxd1, Cnbp, ENSMUSG00000107798,
Rpn1, Podxl2, Prickle2, Gm15737, Kbtbd8, ENSMUSG00000085413, Foxp1, ENSMUSG00000097834, Pdzrn3, Cntn4, Setd5, Gt(ROSA)26Sor, Gm43912, Tatdn2, Mbd4, Ift122, Washc2, 9530062K07Rik, Dcp1b, Hdhd5, M6pr, Tpi1, Cdca3, Usp5, Iffo1,
Ntf3, Rad51ap1, Ferry3, Borcs5, Crebl2, Cdkn1b, Lockd, Ddx47, H2aj, ENSMUSG00000105415, ENSMUSG00000107567, Lmo3, Sox5os3, Fgfr1op2, Ints13, ENSMUSG00000086019, Cnot3, ENSMUSG00000085039, Isoc2a, Zfp524, Fiz1, Gm44973, Peg3, Usp29, ENSMUSG00000098657,
1810019N24Rik, Trim28, Mzf1, Bicra, Napa, ENSMUSG00000065893, Strn4, Fbxo46, Opa3, Fosb, Zfp428, Irgq, Pinlyp, Xrcc1, Zfp574, Cic, Hnrnpul1, Snrpa, Actmap, Sertad3, Sertad1, Pld3, 2310022A10Rik, Akt2, Mrps12,
Sars2, Sirt2, Nfkbib, Zfp382, Capns1, Hspb6, Proser3, Mir9769, Rbm42, Rhpn2, Ankrd27, Rgs9bp, Gm30684, Pop4, Gm28453, AI987944, Gm17102, AW146154, Gm20449, Kcnc3, ENSMUSG00000109491, Vrk3, Zfp473, ENSMUSG00000109111, Dhdh,
Dbp, Gm29296, Nipa2, ENSMUSG00000087178, Adamts17, Nr2f2, Gm44686, Gm44737, Klhl25, Mir7-2, Gm45168, Ticrr, Bnc1, ENSMUSG00000052779, Prss23, Hikeshi, Tenm4, Mir6394, Gm15413, Emsy, Wnt11, Uvrag, Gm45185, Ppme1, C2cd3,
Pgap2, Nup98, Trim3, Eif3f, Lmo1, Stk33, Akip1, Zfp143, ENSMUSG00000073867, Far1, Snord14a, Rps13, Gm44777, Pik3c2a, ENSMUSG00000108461, Coq7, Thumpd1, Slc68a2, Cdr2, Spns1, Bola2, Slx1b, Ino80e, Hirip3, Prr14,
Rnf40, Cfap119, Armc5, Zfp696, Hmx3, Edrf1, Mir202, ENSMUSG00000085354, Mir7686, Zfp941, Rassf7, Gatd1, Ctsd, Kcnq1ot1, Nap1l4, Nadsyn1, Dhcr7, Pnpla6, Gm7461, Gm6410, Irs2, Ing1, Gm45560, Coprs, Fbxo25,
Agpat5, Gm30692, ENSMUSG00000110351, Eri1, Lonrf1, Frg1, Gm45458, Sorbs2, Stox2, Wwc2, ENSMUSG00000100706, Asb5, Hand2os1, Sap30, Hmgb2, Clcn3, Msmo1, Zfp868, Zfp964, Zfp869, Zfp963, Ndufa13, Yjefn3, Jund, ENSMUSG00000080058,
Zfp882, Zfp961, Eps15l1, Gm45779, Med26, Lsm6, Smad1, Tbc1d9, ENSMUSG00000074228, Elmod2, Tecr, Gipc1, Asf1b, Gm10644, Tnpo2, Gm27207, Gm6658, Aktip, Crnde, Psme3ip1, Rspry1, Katnb1, Gins3, Cnot1, 4930513N10Rik,
Cdh11, Gm39234, Cdh1, Tango6, Cyb5b, Zfhx3, Mon1b, Maf, Gcsh, Gan, Irf8, Foxf1, Zcchc14, Ankrd11, 2810013P06Rik, Rpl13, ENSMUSG00000064450, 2310022B05Rik, Gm16237, Msantd4, AV064505, Chordc1, Tmed1, Swsap1, Zfp809,
Gm31408, Gm27166, Gramd1b, ENSMUSG00000111511, ENSMUSG00000111726, Sc5d, Tecta, Arhgef12, Rnf26, Gm26737, Gm49380, H2ax, ENSMUSG00000105072, Gm48853, Cep164, Pcsk7, Rnf214, 4930448E22Rik, Gm31816, Gm47197, Pou2af2, Poglut3, Hykk, Psma4, AY074887,
Gm47887, Celf6, Pkm, ENSMUSG00000111147, Gm34105, Glce, Mir5133, Smad6, Dennd4a, Tcf12, Rfx7, 4930509E16Rik, Gm16551, Gm20649, Atosa, Cdc50a, 4930429F24Rik, ENSMUSG00000111820, Ttk, Ibtk, ENSMUSG00000103715, Tbx18, Snhg5, Mir184, Plscr1,
Xrn1, ENSMUSG00000097777, Rnf7, C430002N11Rik, Mrps22, Dzip1l, Ephb1, Poc1a, Dusp7, Manf, ENSMUSG00000090207, Gm17118, Rbm5, Nicn1, Rhoa, Tcta, Impdh2, Wdr6, Trex1, ENSMUSG00000025646, Ccdc51, Tma7, Cdc25a, Cspg5, Ccdc12,
Gm42470, Ubp1, Tgfbr2, Acaa1a, Ulk4, ENSMUSG00000110863, Ss18l2, Nktr, Higd1a, ENSMUSG00000111079, 2010315B03Rik, Otud5, Hdac6, Suv39h1, Gm6787, Ddx3x, Rp2, Araf, Wdr44, Phf6, AW822252, Ints6l, Cetn2, Nsdhl, Rpl10,
Atp6ap1, Vbp1, Pdk3, Taf1, Ogt, 5530601H04Rik, Diaph2, Gprasp1, Armcx5, Morf4l2, Hsd17b10, Ribc1, Smc1a, Tspyl2, Mid1
